chronic progressive external ophthalmoplegia
Saccharomyces cerevisiae S288C, Alliance of Genome Resources disease annotations

A mitochondrial myopathy characterized by weakness of extraocular muscles, usually evident from bilateral ptosis and/or ophthalmoplegia, that has material basis in mitochondrial DNA deletions.

Identifier: DOID:12558
Synonyms: CPEO; Graefe's disease; Graefe disease; Mitochondrial Ocular Myopathy; ocular muscular dystrophy; Ocular Myopathy of Von Graefe Fuchs
Parent terms: is a ophthalmoplegia; is a mitochondrial myopathy
Child terms with annotated genes: autosomal dominant progressive external ophthalmoplegia with mitochondrial DNA deletions 2 (3); autosomal dominant progressive external ophthalmoplegia with mitochondrial DNA deletions 5 (2); autosomal dominant progressive external ophthalmoplegia with mitochondrial DNA deletions 6 (1); autosomal dominant progressive external ophthalmoplegia 1 (1); autosomal dominant progressive external ophthalmoplegia with mitochondrial DNA deletions 4 (1); Kearns-Sayre syndrome (1); Progressive External Ophthalmoplegia with Mitochondrial DNA Deletions, Autosomal Recessive (5)
Evidence codes: IEA electronic annotation; IMP mutant phenotype; ISS sequence or structural similarity

Associated genes (5):
- AAC1 (ADP/ATP carrier protein AAC1): implicated via orthology, IEA based on SLC25A4 (Hsa)
- AAC3 (ADP/ATP carrier protein AAC3): implicated via orthology, IEA based on SLC25A4 (Hsa)
- MIP1 (DNA-directed DNA polymerase gamma MIP1): implicated, IMP PMID:16368709; ISS based on POLG (Hsa) PMID:24398692; ISS based on POLG (Hsa) PMID:16368709 | implicated via orthology, IEA based on POLG (Hsa)
- PET9 (ADP/ATP carrier protein PET9): implicated via orthology, IEA based on SLC25A4 (Hsa)
- tL(UAA)Q (tRNA-Leu): implicated, IMP PMID:18065717; ISS based on MT-TL1 (Hsa) PMID:18065717

Further genes annotated to more specific terms (8):
DNA2 NHP10 RNH1 RNR1 RNR2 RNR3 RNR4 TOP3
